Organism: Homo sapiens
Source: Harmonizome dataset Pathway Commons Protein-Protein Interactions
Set type: interacting protein
Association: protein-protein associations from low-throughput or high-throughput protein-protein interaction data
Measurement: association by data aggregation

Genes (28):
- BMI1 (BMI1 proto-oncogene, polycomb ring finger)
- BRCA1 (BRCA1 DNA repair associated)
- ETS1 (ETS proto-oncogene 1, transcription factor)
- ETS2 (ETS proto-oncogene 2, transcription factor)
- FOXP3 (forkhead box P3)
- HDAC3 (histone deacetylase 3)
- HDAC4 (histone deacetylase 4)
- HDAC5 (histone deacetylase 5)
- LMO1 (LIM domain only 1)
- LMO2 (LIM domain only 2)
- MDM2 (MDM2 proto-oncogene)
- MED1 (mediator complex subunit 1)
- MYB (MYB proto-oncogene, transcription factor)
- PRKACA (protein kinase cAMP-activated catalytic subunit alpha)
- RARB (retinoic acid receptor beta)
- REPIN1 (replication initiator 1)
- RUNX1 (RUNX family transcription factor 1)
- SATB1 (SATB homeobox 1)
- SOX4 (SRY-box transcription factor 4)
- SP1 (Sp1 transcription factor)
- SPI1 (Spi-1 proto-oncogene)
- TAL1 (TAL bHLH transcription factor 1, erythroid differentiation factor)
- TBX21 (T-box transcription factor 21)
- TCF12 (transcription factor 12)
- TCF3 (transcription factor 3)
- UBC (ubiquitin C)
- USP21 (ubiquitin specific peptidase 21)
- ZFPM2 (zinc finger protein, FOG family member 2)

Gene list: GATA3
GATA binding protein 3. This gene encodes a protein which belongs to the GATA family of transcription factors. The protein contains two GATA-type zinc fingers and is an important regulator of T-cell development and plays an important role in endothelial cell biology. Defects in this gene are the cause of hypoparathyroidism with sensorineural deafness and renal dysplasia. [provided by RefSeq, Nov 2009] (NCBI Entrez Gene Database, 2625)
Link: http://www.ncbi.nlm.nih.gov/gene/2625
